Organism: Rattus norvegicus
Source: miEAA, GO Annotations indirect mature

microRNAs (5):
rno-miR-19b-3p, rno-miR-200c-5p, rno-miR-200b-5p, rno-miR-27a-5p, rno-miR-200a-5p

microRNA set: negative regulation of cardiac muscle hypertrophy in response to stress (GO:1903243)
